Organism: Danio rerio
Source: Gene Ontology annotations
Aspect: molecular function
Evidence codes: IBA biological aspect of ancestor

Genes annotated directly (1):
- gtf3c2 (general transcription factor IIIC subunit 2): contributes to, IBA

GO term: RNA polymerase III type 1 promoter sequence-specific DNA binding
Binding to a sequence of DNA that is a part of a type 1 promoter that controls transcription by RNA polymerase III. Type 1 promoters are found in 5S rRNA genes, downstream of the transcription start site within the sequence of the mature RNA, and require TFIIIA for recognition.
Identifier: GO:0001002
Parent terms: is a RNA polymerase III cis-regulatory region sequence-specific DNA binding; is a 5S rDNA binding
